Organism: Dictyostelium discoideum
Source: Gene Ontology annotations
Aspect: biological process
Evidence codes: IBA biological aspect of ancestor; IEA electronic annotation

Genes annotated directly: involved in, IEA (9):
coq2 DDB_G0268742 DDB_G0274871 DDB_G0278823 fps hgsA ipi mvd mvk

Genes annotated directly: involved in, IEA; IBA (4):
- coq1 (hexaprenyl pyrophosphate synthetase)
- ggps1 (geranylgeranyl diphosphate synthase 1)
- hmgA (hmg CoA reductase A)
- hmgB (hmg CoA reductase B)

Further genes annotated to more specific terms (9):
- DDB_G0292666 (hypothetical protein)
- dgtB (dolichol-phosphate-mannose synthase)
- cas1 (cycloartenol synthase)
- dpm2-1 (dolichyl-phosphate mannosyltransferase 2 regulatory subunit)
- DDB_G0291436 (hypothetical protein)
- dpm2-2 (dolichyl-phosphate mannosyltransferase 2 regulatory subunit)
- DDB_G0291450 (hypothetical protein)
- DDB_G0269784 (hypothetical protein)
- DDB_G0288029 (amino acid kinase)

GO term: isoprenoid biosynthetic process
The chemical reactions and pathways resulting in the formation of an isoprenoid compound, isoprene (2-methylbuta-1,3-diene) or compounds containing or derived from linked isoprene (3-methyl-2-butenylene) residues.
Identifier: GO:0008299
Synonyms: isoprenoid anabolism; isoprenoid biosynthesis; isoprenoid formation; isoprenoid synthesis
Parent terms: is a isoprenoid metabolic process; is a lipid biosynthetic process
Child terms with annotated genes: isopentenyl diphosphate biosynthetic process (5); polyprenol biosynthetic process (1); terpenoid biosynthetic process (9); terpene biosynthetic process (1)
